Organism: Gallus gallus
Source: Gene Ontology annotations
Aspect: biological process
Evidence codes: IEA electronic annotation

Genes annotated directly (2):
- DNM1L (dynamin 1 like): involved in, IEA
- SLC25A46 (solute carrier family 25 member 46): involved in, IEA

GO term: mitochondrial membrane fission
A process that is carried out at the cellular level which results in the separation of a single continuous mitochondrial membrane into two membranes and contributes to mitochondrial fission.
Identifier: GO:0090149
Synonyms: membrane fission involved in mitochondrial fission; mitochondrial membrane scission
Parent terms: is a membrane fission; part of mitochondrial fission
